Gene set: Eht
Species: Homo sapiens
Database: Enrichr library Jensen TISSUES
Set type: genes or proteins expressed in a tissue or cell type
Resource: http://tissues.jensenlab.org/

Genes (9):
- KLK4 (kallikrein related peptidase 4)
- PCAT2 (prostate cancer associated transcript 2)
- REN (renin)
- VMA12 (vacuolar ATPase assembly factor VMA12)
- GFI1B (growth factor independent 1B transcriptional repressor)
- KIN (Kin17 DNA and RNA binding protein)
- ACE (angiotensin I converting enzyme)
- CPSF4 (cleavage and polyadenylation specific factor 4)
- ETNK1 (ethanolamine kinase 1)
